Factor: RAD51 (RAD51 recombinase)
Organism: Homo sapiens
Source: GTRD 20.06 (part 2 of 2)
Method: at least one ChIP-seq meta-cluster of the factor in the promoter, -1000 to +100 bp from the transcription start site

Bound genes, continued:
RNU6-220P, ENSG00000184220, SAE1, FBXO38, RELL1, POMT1, DLX2-DT, ENSG00000254929, MIRLET7IHG, SPPL3, DDB2, ENSG00000250432, RPS5, FBXW2, POLR1B, GIT2, HMG20A, ADCY4, ENSG00000224614, SORBS1, RIC1, CCR5AS, THAP7, AHSA2P, C2orf42,
THBS4, TSC2, POP1, HNRNPDL, ZMYND12, NDST1, TMEM126B, SLC68A1, NPSR1-AS1, ENSG00000283679, ENSG00000255568, FABP9, ENSG00000257681, C6orf62, UQCR11, C19orf25, IRS1, AP001619.1, MIR1260B, SLC9A5, SUMO2, CLCN5, SDF4, TMPRSS4, Y_RNA,
ENSG00000250771, HNRNPH1, C6orf52, SP100, SF3B6, AC246785.3, HLA-E, DENND2A, PDXK, ZNF800, AC008622.2, TATDN2, PDZK1, SCPEP1, ASPH, USP31, CD164, ZNRF1, EPB41L4B, STX6, GIGYF2, H2AZ1, ZNHIT3, EMC2, PUS10,
XYLB, KMT2A, FUT4, UBFD1, ORAI2, TIMM10, NORAD, GALNT2, GATA5, DNAJC16, PNPLA7, TPI1P2, NDUFAF4, TRAF4, UBE2I-AS1, Z95114.4, WBP2, ANXA2, AC010333.3, MIR3928, ZMYM6, FNBP4, AC034102.3, NRBP1, RRP9,
LINC02290, WWC1, ENSG00000280426, TAF4B, MIR548AL, PLA2G4C, RITA1, SPATC1L, LGALS8-AS1, RNF227, AC087752.3, DNAAF19, MIR142HG, KGD4, EEF1E1, RAD51AP1, CAST, NLRP1, CROCCP2, GOLT1A, PIP5K1A, AF111169.2, ATP1A1, SENP8, AC084018.1,
NDUFV3, SNHG17, SLC25A29, LINC01523, POLR2I, THAP8, LRBA, NR2F6, RN7SKP114, COA6, ENSG00000255093, RPH3AL, BAP1, CCDC191, MIR4754, TIGIT, ZCCHC8, MBNL1, AC010761.2, PSMD3, MIR4482, FAM86EP, AC104794.2, PRRT3, ASAH1,
SLC13A3, PRKCSH, AL158817.1, CTNNAL1, ENSG00000231154, IPO13, LINC02181, MIR8059, NRAS, LARP4, TMEM18-DT, RBBP8NL, CPEB1-AS1, TIGD5, PCM1, RHEX, SCAMP4, TMEM39A, BLM, YTHDF1, RASSF2, CROCC, TEX10, HMCN1, POGK,
RGL1, MRPS28, ENSG00000220204, XRN2, OIP5-AS1, LOC105375924, TMEM268, AC007448.3, TM7SF3, CCDC110, AGXT2, SNRPB2, MT-ND4, PTDSS2, GGT1, DLEU2, LINC00494, FDPS, COX19, LINC02909, CREB5, TXNL1, MRPL48, B3GALT6, ADISSP,
RANGRF, ZNF263, PTPRF, KIAA1671, GEMIN7, DAZAP2, KPTN, POGLUT2, PRELID1, PGCKA1, SPRING1, AL137802.2, MLXIP, TRPM7, TCEANC2, RCAN3, ING4, MTHFR, ABHD14B, CXXC4-AS1, ENSG00000254732, RNF34, MORC2-AS1, CCNT2, FUCA2,
CALD1, NSMAF, ENSG00000272933, PBXIP1, ZC3H4, ENSG00000257221, MCM2, VPS37C, RLIG1, RFX4, NR1D2, NPTX1, RFK, TOR4A, SLC3A2, CREBRF, GALNT10, SMYD3, ENSG00000258957, SLC51B, HMGN2, TNPO3, PTHLH, VDAC2P4, LOC105372710,
GRHL2, USP27X, METTL8, RHOT1, AC009803.2, UFC1, EML2, FLVCR2, NECTIN2, GTF3A, CKS2, DNA2, SLC11A2, TCEANC, RAI14, SLEAR, ENSG00000255292, EPB41, GAN, GGA2, NAMPT-AS1, AL137060.3, LINC01264, AP001437.1, AC053503.5,
AKNA, DAPK2, PDCD6, PABPC1, SETDB1, ANK2, PARP12, ENSG00000273217, RNU6-1, SCRN2, MIR5684, WEE2-AS1, ARMC9, PYCR3, DCAKD, MAP3K11, BCL9, ARFGEF2, ENSG00000281676, CHEK2, FLI1, AC009133.4, EFEMP2, HPS5, COL6A4P1,
CENPP, NIP7, COMMD6, MT-TA, LIN37, SCAPER, FOXN3, RNF43, YTHDF3, RMRP, FDFT1, MIR3196, TMEM14C, AL807757.1, AC132872.2, AC127002.2, LINC01775, RNF146, RPL17P32, CYREN, PIAS4, HSP90B1, HOXB3, GUF1, ENSG00000250900,
SHOC2, SEPTIN4, ENSG00000260170, PGBD2, DYM, PKN2, RMND5A, AC105914.2, ATG5, KRTAP5-AS1, GTPBP1, DENND6A, AC022146.2, MIR5188, SIDT2, SRD5A3-AS1, RNU7-54P, YARS1, CLEC16A, FBLN2, DDX11, GLA, MNT, HID1, ARF4,
FOXRED2, SIK3, AKAP11, KLRG1, ENSG00000270244, RACGAP1, ARFGEF1, MICA, UQCRC2, COQ7-DT, PI4K2B, UBAP2L, ENSG00000140650, GDI2, PTPN13, CCAR1, ENSG00000264772, ENSG00000214900, ENSG00000278234, ULK4, ADK, AL023803.3, ARPC5, TCEA1, WNT10A,
AP003168.2, LINC02227, SLC25A4, NPL, ENSG00000279048, ENSG00000283162, HADHB, ENSG00000267140, KIF1A, DNAJC5, MIR4471, LINC03011, PARN, RIOK2, RAET1K, FAM66C, NUCLEOLIN, ENSG00000269533, CYTIP, HOXC9, GALE, RBM3, CD2BP2, XXYLT1, CTTNBP2,
AKAP3, ADSL, ZZZ3, NOS3, GNE, LINC01778, LYG2, TMEM42, GNL3L, LRRC37A3, SKAP2, CCDC86, AC136475.5, FNIP2, ENSG00000250938, ACY3, BFAR, ESYT1, GZF1, AC022509.3, MFSD1, AL513320.1, AP001432.1, RNU6-841P, TCF3,
SC5D, LNPK, CELF3, PARL, ARHGAP22, ARHGEF10, LINC00652, TACC2, MBTD1, PHTF2, PROCR, RIF1, ENSG00000258665, DCAF13, FAM3C, GYS1, PIWIL4, GAA, SH2B3, ENSG00000249406, SCLY, CEACAM19, EXOC2, SLC35A4, MAD1L1,
DOP1B, KANSL1L, ZNF785, AL445490.1, TTC21B, AC122688.2, CLPSL2, ATP7A, PHYH, CREB3L1, RN7SL692P, MIR4703, MTMR8, ENSG00000228274, C19orf38, NUDT16-DT, HECA, GNS, MT-TY, VMA21, LYAR, HOXB2, HOXC10, AP1G1, RAB24,
EIF2B2, RNASEK, SLC48A1, RAB39A, AP000347.2, CACYBP, LOC124900179, DPH2, BCAS2, HNRNPUL1, MTSS2, OSER1, ICA1L, DBI, AKT1, PLEKHH3, DENND5B, CIPC, LIN28B, FER1L6-AS1, ENSG00000279959, LINC02130, LARP4B, ABCB6, ILRUN,
ENSG00000279362, C2orf92, RIN1, USF2, HERC5, CD63, ENSG00000261811, SNX16, PSME3IP1, PEPD, MIR378A, AC134043.2, IL21R, ZNF451, RALGDS, IL4R, KDM1A, KLHL28, PRPF19, ACTN1-DT, MIR4462, MGME1, MIR181A2HG, MIIP, STRN4,
NATD1, FRAS1, EIF4G1, FAM86C1P, HMGXB4, PLK3, ENSG00000229207, CDCA2, ACBD4, CU104787.1, CCDC107, SPTLC1, ACOT6, ZNF630, VPS13B, MIR1289-1, ITPKC, MYO15A, CDCA4, CEBPA, ENSG00000235944, IGHD3-3, ENSG00000259562, RUSC2, TOB1,
SNORA11B, AP003419.3, ENSG00000256950, RNASEK-C17orf49, NECAP2, AAMP, DUSP28, LOC124904863, BMP2K-DT, AL139824.1, SLC25A12, AC136475.7, SEPTIN7P2, PLXNC1, GPR146, FUBP3, COL6A1, DUSP14, IFRD1, ZNF165, NR1D1, USP28, CALM2, PHC3, EIF3B,
AGPAT3, FOXD3-AS1, TNKS2-DT, RMC1, HIRA, GRHL2-DT, CIC, CEP250, NIBAN1, COX14, ENSG00000235072, ARL4A, SBNO1, CUL4B, NGEF, LINC02363, BUB1, PHF3, DNASE1L1, ACAP2, GPATCH3, CCDC6, ZNF354B, AL136301.1, COG5,
ACY1, RPRD1B, ENSG00000274934, RPS28, PPP2R5A, PRORP, EN2, ENSG00000225442, WIPI1, LEPR, ODC1, LOC105379230, EPB41L1, NOCT, ZNF106, CHMP5, MIR5093, AC010907.2, PHPT1, MID1IP1, AL049840.4, TAF1A-AS1, RAD51-AS1, AGTPBP1, ENKD1,
ACHE, MT-ND1, MT-RNR2, GRHPR, ZNF253, AL359711.2, LINC02643, PHACTR1, IRAK3, RHNO1, TRDMT1, TPRA1, ATP5PB, ENSG00000231856, PRKAR2B, MGRN1, AL356740.2, OSGEPL1-AS1, BATF2, PIH1D1, SNX8, ENSG00000255104, ENSG00000224760, ZFTRAF1, ANKRD17,
ZWILCH, ISG20, RNU6-951P, ZNF57, HSD17B14, ETFBKMT, LINC01694, AC093249.2, ENSG00000226200, HERC1, ACSL3, SNRNP48, MLLT1, VPS33A, CARHSP1, CHTF8, KDM6A, HEATR1, MTCH2, SMNDC1, TBL1X, HOXD11, VGLL4, NFE2, ARRDC1,
SLC39A7, KRT17, EIF1B, GCHFR, PAEPP1, SHARPIN, ENSG00000255968, DCAF12, CAPN7, DDX55, MBD5, AC034206.1, LAPTM4A, MIR30D, HOXC11, DDX18, SDHD, AGPAT4, AC074032.1, ENSG00000248092, LINC01258, GPA33, CD81, MVK, RRP12,
ENSG00000262587, PACC1, VEZT, AP001269.4, LTO1, SNRPA1-DT, PLCG1-AS1, NFE2L1, ENSG00000237945, CLN3, BAHCC1, ENSG00000256966, UQCRH, ANKRD10, ARHGAP12, AC005332.4, GAR1-DT, LRRC3-DT, HCG27, DEPDC1, TCERG1, NAA50, UNKL-AS1, CAMK2D, MARK2,
LINC02953, MYMK, PTBP1, PELP1, AK6, ITGB2, RAD9A, KAT5, FAABTP, CCRL2, LINC01943, FBXL2, ENSG00000272556, WASHC2A, RAB17-DT, HS1BP3, DUSP8, FZD9, OSBPL9, ITGAE, POLDIP2, OCIAD1, SF3B1, TIMM8A, OSER1-DT,
EIF2D, PKN1, KIAA0513, ZNF644, SLC35H1, CENPU, IGF1R, FDXR, KCTD10, LOC105376060, SLC31A2, HELQ, SCAMP3, ENSG00000261549, RNF14, ATL3, ABCC4, GOLGA6L2, NRDC, ATF4, ZNF548, LIMS1, DYRK1A, NSD3, HNRNPA1,
LINC02851, SARM1, RNU6-1105P, ENSG00000225401, ADGRD1, ENSG00000197943, HMGCL, PRR5-ARHGAP8, VARS2, AC114812.2, RNA5S6, ENSG00000197099, AC009093.2, CEBPA-DT, CAD, LINC02166, RPL38, DHX58, VMA22, SLC2A13, MXD4, AC106791.2, RNA5SP404, SLC37A3, NUS1,
GMFB, AC133550.3, ARHGAP1, ENSG00000249967, CCDC167, CLCN6, FGGY, TRIM55, FHL2, CAPN1-AS1, MRPS15, SNAPIN, PVRIG, CLPTM1, AC026191.1, NCALD, AC100810.3, RALGAPA1, ARMH1, PPP1R3E, AC002456.1, CD46, DNPEP-AS1, CTSF, ENSG00000227508,
CORO7-PAM16, DOCK11, COPZ1, SOS1, MYL5, AMPD2, KAT7, RC3H2, SLC25A13, ZNF317, CLEC3B, PABPN1, SMTN, SETX, GPR3, ZNF500, MAPK3, ENSG00000226160, TAGLN2, RABEP2, KIDINS220, HNRNPH3, PLA2G12A, LINC02957, AFG3L2,
ENSG00000236217, FBXL5, REPIN1, FAM78A, ENSG00000214439, HSF4, CIART, FAM86FP, PPP1R37, AL442128.2, DLG1, APOBEC3G, SCFD1, GLB1L, HPS4, FXYD4, PHF5A, CRYL1, UBR5, PPOX, ENSG00000261431, CGN, SKAP1, SLC25A38, PYCR2,
PRPF39-DT, RNU7-27P, RNU6-1055P, LACTB2, ENSG00000245281, PKHD1L1, PDCD5, ENSG00000259164, NR6A1, ODAD1, H2BC8, ENSG00000267174, ENSG00000279584, RBBP6, UBE3B, ENSG00000251003, LRIG3-DT, RPS6KA5, ADAR, ITPKA, HDLBP, DFFA, UBXN1, AP4B1, GRPEL2,
EPCIP-AS1, RBSN, FUT1, TRAPPC9, TPRG1, TFB1M, NIPSNAP1, CPAP, MIR550A2, NOP10, CHD4, CSNK2B, MCMBP, ENSG00000253852, NEPRO-AS1, LOC124904917, CCDC144CP, LTN1, VPS37B, ORAI3, RPSA, NUTM1, KLK2, TMEM126A, ENSG00000237854,
RPS14, PGK1, TOGARAM1, PRPF38A, NCLN, MAST3, TMEM87B, STK4-DT, ZNF852, SIRT7, DPP9, INKA2, GATAD1, ENSG00000272677, MT-TL2, YLPM1, ENSG00000229365, MIR5195, LDB2, NAPEPLD, ARF1, CATSPERQ, LINC02579, AC005523.1, FTCDNL1,
LINC01742, ALDH3B1, ENSG00000230021, NHLRC1, PTGES2-DT, WASHC2FP, LOC100421775, MIMS1, ENSG00000277511, DNAH17, UTP18, SPART, SH2D2A, ENSG00000233098, CABLES1, GLG1, B4GALT3, FAM217B, GRK4, MT-CYB, CALR, MRPS23, NUTM2A-AS1, IP6K1, PATL1,
ARMCX2, CDC50A, CTB-30L5.1, DHH-AS1, ARHGAP4, LINC00661, ENSG00000267321, SLC36A3, HNRNPA3, ADRM1, ARMCX4, DNAJB12, CFAP52, TRMT1, NIPSNAP3B, KCP, ARID1A, ENSG00000270069, NGLY1, RADIL, GGA3, TIGD2, AC026401.2, AC134682.1, ELL,
AATBC, ITPA, PRUNE2, ENSG00000244573, HINFP, GRB2, RAB11FIP5, IFI16, ZSCAN18, VARS1, HACD2, RHEB, CCDC126, TIGD6, ZNF207, SRCAP, FGG, MFNG, AIDA, FEN1, DNAJC8, CNGB1, ZNF232-AS1, TTLL9, AC128709.1,
KSR1, CCDC69, ATP7B, DANCR, ZNF280A, HOXC13, ENSG00000235763, ANGEL1, TBCD, CYB5R5, CATSPER2P1, PCBP3, NAB2, PICSAR, PPP1R26, MT-TQ, CLUH, RRAGB, ENSG00000258623, KIAA1217, AC116025.2, DDX5, ENSG00000282199, RHEBL1, TRIP12,
CDH17, ZNF706, RNF10, SOX8, CCNI, TRIP4, PICALM, BEX4, SMIM26, ENSG00000237352, FAM242A, HRAS, PLTP, INPP5B, DUS3L, AL121845.4, METTL23, MIR320A, EMP1, AC005606.2, KPNA2, SLC7A8, SFXN5, LINC00934, RAD50,
CLIP1, PPP1R12B, BEX3, GORASP1, ATP6V1D, WDR75, NIT1, AC012307.1, MIPEP, ZNF512, ZFYVE1, ARL5B, MARVELD3, ENSG00000248925, ALKBH8, IQANK1, TIMM9, ENSG00000253695, MORF4L2, ENSG00000233531, KDM5C, MRPL45, UVRAG, ENSG00000277524, B3GALNT1,
SUCLG2-DT, ENSG00000283299, IFT57, LOC107986277, SLCO5A1-AS1, SOHLH1, CLTC, CIMAP3, ZHX2, CBX5, SCYL3, ILF3, NFATC1, ENSG00000248884, SH3TC1, CEROX1, ITGB1-DT, IFI6, SNCAIP-AS3, ANKHD1, RPL23AP5, NEURL3, SFMBT2, LOC124905013, ABHD17B,
AC073957.1, SLC16A13, AL392172.1, TRNAU1AP, RRAGC-DT, ENSG00000270673, RPL27, TWF2, LYL1, SLC26A2, SCAMP5, FANCB, PAPPA, SLC25A51, ANKRD33BP1, SLC39A11, ANTXR1, FAM131A, MIR6833, E2F1, HACL2, RBL1, ENSG00000169662, ENSG00000260899, COMMD8,
ENSG00000233327, RABAC1, PRR13, RFXANK, EGLN3, HEMK2, SNAP29, CYBRD1, YWHAB, CYB5D1, MT-TS2, SUB1, AP000879.2, TUSC3, CFL1, LGALSL, ANKRD40CL, CFLAR, SCAF11, FAM76B, TMEM131, TNIP2, DNAAF1, INO80, ENSG00000277502,
GATA4, PDPR2P, SLC66A1, CEP120, SLC44A3-AS1, FBXO27, MIR4425, NME1, TIMM50, ENSG00000259641, C1QTNF1, SGSM1, MT-TH, DACT3-AS1, MT-TN, LDHA, AP005329.3, SOWAHD, IGHV1-3, ENSG00000227706, AC079305.3, AL449423.1, NFATC3, EXOSC1, SLC8A3,
KBTBD8, ANO10, CASP9, JMY, ALOX12P2, OSBPL8, TRAPPC8, AP001160.2, RSRC1, NAGPA, DSCAM-AS1, SPG11, VIM, ENSG00000261884, CREB3L4, AC022364.1, ZNF507, TRMT112, EFCAB12, TIMM44, ENSG00000237054, ENSG00000276100, LY9, PHF20L1, GFM1,
PATL1-DT, HEATR4, GHDC, ST13, KCNK1, FERRY3, ATP6V0D1, CUTA, MT-TG, RELB, INSIG1-DT, LINC02863, ENSG00000262304, SOD1P1, ATIC, HBS1L, EGILA, ANGPTL2, ENSG00000235669, ENSG00000198948, SNX32, CKLF, GTF2A1-AS1, GDA, LMNB1-DT,
SLC67A1, GAS5, PPFIBP2, FBXW4, MANBA, TRMT6, CACNA1D, AC022098.4, EBP, TPRG1L, LTBP3, SLC71A3P, ACAP3, DNAJC19P2, PDE4A, OLMALINC, TIMMDC1, AVEN, PCNX4, AL139246.5, ENSG00000279140, CAMTA1, RFESD, ATG14, ARHGEF11,
LRRC58, MEMO1, TMEM232, SYT5, ENSG00000263884, S100A11, TREX1, ACAN, SMG8, PPARGC1A, LOC124900212, SLC38A2-AS1, GET4, NAPA, CLCF1, STEEP1, BNIP1, TSPAN13, LILRB3, KDM6B, SPECC1P2, PIDD1, NRG2, MTPAP, ENSG00000260702,
VTRNA1-2, ATP6V0D1-DT, CAMKMT, FOXJ3, TMEM144, IQGAP2, LMTK2, THAP7-AS1, UBE2F, ENSG00000250282, CCNP, TUBA1B, TMEM114, SMG6, NABP2, ATF2, PCF11, LAPTM4B, NINJ2-AS1, LINC01711, SSR1, NAA60, MINDY2, CDK9, OSBPL1A,
TCF7, DHX9, MAFG, MPDU1, RIDA, PTP4A1, CAPN10, EIF5A2, FAH, RNU6-1231P, LINC01275, MIR4661, ARHGEF16, FEM1A, TGFB2, TCAM1P, MXRA7, SLCO5A1, ARSK, LNX2, XKR9, TAF12, ATXN2, CAMK1, PLD4,
DYNC2I1, USHBP1, IL34, HDAC8, NOL8, MT-CO1, NTMT1, EPC1-AS1, COA1, CCT4, ATP13A3, RARA, SHISAL2B, MTERF4, RUFY3, RGL2, CACUL1, AL512625.2, ENSG00000246323, ZAR1L, PIGT, MAN2C1, H3Y1, MTCL2, CAMLG,
AC084125.1, URGCP, STAG3L4, UPP1, LTBR, IER2, GDF15, ENSG00000139323, STX16-NPEPL1, PNOC, SLC39A8, HSD17B3-AS1, EP400P1, ATP6V1G1, CTNNA2, STX8, MICU1, ENSG00000167807, CCT3, MT-TF, PGM1, ENSG00000273049, TOMM20, LPXN, ARF6,
SLC12A6, MAGI2-AS3, DHX35, ENSG00000229694, ENSG00000266575, C17orf75, BLOC1S6, FBXL14, RNH1, ARMCX3, RNVU1-34, ANGPT1, ATP5MF-PTCD1, RUNX3, PAXBP1, LIN7B, AGAP5, RANBP2, GRAMD1A, RASGRF2, AC010319.3, ADAMTS7P4, FBXO31, SEPTIN2, CLCN7,
SH2D3A, DPH1, CCPG1, ENSG00000283196, CPSF4, AC064801.1, SLC22A4, RNF13, UNKL, ENSG00000229388, ENSG00000280987, CDK20, TAF3, RAD23A, LOC102723413, TVP23A, ARMCX6, ZNF3, DDB1, PRUNE1, CHIT1, TIMM22, LINC01134, ENSG00000004866, TBC1D13,
ENSG00000231294, PI4KA, SEPTIN11, MT-TC, TTC39A, RNF103-CHMP3, BCL11A, NUP37, PTPRS, PMS2P4, ENSG00000266913, BRD2, ENSG00000227036, ACAD9, FAM86MP, INTU, AGAP4, LZTFL1, ZBTB25, UBA52, TRIB3, TCEA2, NARF-AS2, AC036222.1, BCKDK,
ZNF628, CPED1, CAP1, LRRC59, COX7A2L, COMMD3-BMI1, POLR3D, ALDH4A1, USP14, ZBTB32, AC009950.1, DERL3, ENSG00000272384, THAP5, CHAF1A, GLMP, AC007861.2, INTS6-AS1, WASF1, TMEM245, TNFRSF14, PNRC2, TNS1, PALLD, LACTB,
SET, ENSG00000257476, YWHAQ, XRRA1, RUFY1, DNAJC2, MT-CO3, ENSG00000266929, STAP2, NDUFS7, PIM2, AC092574.2, TAOK3, SPRED3, PRXL2B, DLG2, RILPL1, VILL, SHMT1, ZNF789, MICOS10-DT, ATF1, GADD45B, USP32, MTMR14,
ENSG00000257052, SLC35B3, NUDCD3, ENSG00000260657, NOL4, ZMYND8, ST6GALNAC3, NKAIN4, CDC25B, HECTD3, GATB, ENSG00000279901, HIF1A, POLE4, RHOG, ASPSCR1, EEF1A1, TPP1, LOC107986951, ENSG00000261071, GNA13, TYW1, MT-TM, TMEM214, ENSG00000261067,
ENSG00000158169, GFOD2, TRIM41, KLHDC9, MCF2L, ADCK1, RASAL3, PCAT19, PDP2, SEC11C, TSEN2, RIOX2, PPP6R3, COMMD4, CHSY1, APBA3, ITGB1, UBE4B, CTDSPL, FBXW7, CES1, ACOX1, COMTD1, ENSG00000262001, NDUFB3,
GLUL, PREPL, SPTLC2, AC005696.1, BTNL12P, DOLK, LUC7L3, BABAM2, AL160408.2, AP000640.1, PEX13, AL157400.1, F8, RNU5E-1, XRCC3, SPRYD4, H4C2, AC124861.1, LINC02404, DCUN1D4, SLC9A1, AC007881.3, COQ8B, RO60, RGS3,
AC009163.7, NAPSB, AP000786.1, SELENOH, KATNB1, ENSG00000259799, EML4, ENSG00000235084, ANKRD6, PANK4, SYNRG, RAF1, GDF11, YPEL5, SMIM45, AC114271.1, ZNF652, BLK, PECR, CCDC163, HHLA1, TSC1, AL157400.5, ENSG00000249669, ZNF669,
APBB1, TECR, AC008655.2, BOLA1, ENSG00000231533, ALDH6A1, BTNL9, LEKR1, DNAJC12, ENSG00000283141, LONP1, CARF, SPAG17, DNAJB2, MIR4276, SEC22C, SELPLG, DNAI2, LIG3, OSBP, SATB2, LAMTOR5, USP2, CASZ1, ENSG00000233058,
ZC3H11A, RNF4, MAN1B1, NOSIP, LINC01498, BTF3P14, SLC38A7, SHPK, MPG, EYA2, H2BC14, KRTAP5-7, ENSG00000234690, TSC22D3, DIS3L2, DECR2, Z82244.2, HOXB7, PSMD11, PCED1A, MRPL41, ATXN3, TRAPPC6A, CDT1, MIR769,
AP001189.5, AL354707.1, CISD2, PLXDC1, AC011731.1, ERAP2, TK2, ENSG00000224412, ASPM, RCAN1, CITED1, AC113615.1, PGAP6, PAM, WASHC4, ZNF274, ANAPC13, TOP3A, ENSG00000214888, PKD1L2, SLC37A4, SLC4A2, WDR62, NARF, RNF115,
MAL2, SYPL2, ENSG00000273961, FABP6, ASXL2, LATS2, CENPE, TAB2, ENSG00000231770, NET1, ATG3, EME1, OSBPL5, NDUFAF5, EHBP1, IGLV6-57, CEP162, SEMA4C, ENSG00000279775, CTSB, CCNI2, TAPBP, RAD1, IRF9, MGAT4B,
LINC01730, LINC01409, KLHL6, ENSG00000120709, COMMD9, LARP1, MAP3K12, MMACHC, SRRD, WDR7, POGLUT1, JKAMP, SPIN2B, CERKL, AMN, SBDS, SRD5A3, KRTAP4-6, SEPTIN7P13, AL158152.2, ISCA1, ELOVL1, HLA-C, LINC01756, HSD11B1L,
ENSG00000231584, OSTC, KCTD9, AC068580.1, BCAP29, YOD1, SETD9, HIPK1, GRM7-AS3, TMEM18, GBX2, NLRP10, ARHGAP45, SLC49A4, GMEB1, CRY1, LINC-PINT, LOC124904686, ENSG00000217825, USO1, SYBU, RPS19BP1, FASTK, CERS6, SLC61A1,
CAND1, METTL14, UBAC1, ABL1, ENSG00000274086, SLAMF7, OGDHL, MIRLET7I, GLT8D2, FFAR2, ZC3H18, TSC22D4, ENSG00000233825, AC073283.2, ENSG00000248503, ZBED3, DDX39A, ACTL8, EOGT, DCXR, TCP11L2, NMB, ENSG00000229703, LPIN2, AP1S2,
ANKRD27, MYO9A, RNU6-728P, MTCH1, RPAIN, AFF4-DT, NBDY, MAGEA12, UFD1-AS1, LINC00658, HOMER1, ENSG00000182912, FGD2, PPCS, SMIM29, TAMALIN, SDHAF4, DSTYK, KCNG3, MIR4444-2, NPRL3, FAM168B, RNF166, RTN4R, CD63-AS1,
VPS72, TAF4, ZNF227, PFKFB3, STX4, GUSBP11, ICAM4-AS1, ENSG00000231728, MFF-DT, ADNP, ATP6V0A1, AL133329.1, NRXN2, RBKS, FGD6, CYTH3, CD86, ENSG00000256151, ZC3H15, SCFD2, KIFC3, AL008635.1, RPL24, MOCS1, HOXD10,
BBS9, MIR4665, FAM86C2P, AL008726.1, MAPKAPK3, ASAP1, ENSG00000223396, UQCC5, DUSP4, ENSG00000278334, FAM161A, WDR13, BPTF, EEF2, MTG2, TTL, ALOXE3, ENSG00000270605, SLC9A8, ABCA3, TXN, EXOC3L2, MYO18A, SLC22A11, EBF1,
RBM15B, RAB28, PARVB, MCOLN1, AC061709.2, BIRC3, GPRC5D-AS1, TLCD5, RPL32P3, DUSP7, SEC24D, ILDR2, MAPRE2, CARHSP1-DT, MIR548AW, ZNF239, ENSG00000278962, RNU7-200P, PRAF2, DHPS, SNHG25, CEACAM3, PPM1L, DMXL2, VKORC1L1,
ORAI1, ELK1, AIRIM, HOTAIRM1, WDR36, USP54, LARGE1, IQSEC1, OSGEP, AC011450.1, TBC1D22A, SMIM10L1, FAAP100, SNHG20, TSSK3, LINC03100, ANKHD1-EIF4EBP3, PIGP, GID4, ENSG00000264070, NLGN1, ITGA7, PARD3, RPL22, PALD1,
IWS1, PTPRM, APIP, ENSG00000231703, SPCS2, FMR1, ATOSA, SMARCD2, MACROD1, AL357033.3, MON1A, RNY3P11, RPSAP31, MRO, EFCAB10, DDIT4-AS1, BMP7, PLA2G6, NT5DC4, CDC16, ENSG00000275785, PPP2R3B, AC009812.1, APH1B, OBP2A,
PPM1E, PEX16, UBE2S, CSPG4P13, LLGL2, HOXB-AS1, B4GALT4, PTPN23-DT, LINC03015, KIFC1, TCF4, ENSG00000258728, M6PR, GTF3C6, CCNT1, MIR4453HG, APOA2, RBM28, PTDSS1, PCBP1-AS1, KCTD2, MCM8, KCMF1, AL391097.1, TAPBPL,
SGMS1, GET3, SFXN2, MEF2A, EIF3F, E2F3, TLE3, QTGAL, SRRM1, SYT12, VIPR1, CCL3L3, SDHB, UBL4A, ATP6V1A, NOL7, RPS6KA3, TVP23B, HAPSTR1, PEMT, AKAP12, SRI, ZNF460, SH2D5, MICOS13,
CRTC3-AS1, NOP14, GLYR1, RTTN, THRAP3, AC090044.1, CRYGN, GLB1, EIF4A3, GDF5, ENSG00000224157, STAMBP, LIN28A, LSM5, TEF, DYRK4, BMP2K, HCG20, PSMB3, TACR2, ABHD8, PRCD, TIMM29, AC126696.1, EOLA1-DT,
AL442071.1, SLC12A7, RN7SL774P, NAT10, ENSG00000234575, AC087239.1, CTRB1, ZNF286A, HPX, FTL, TUBA1A, DARS1-AS1, COLEC11, GSTP1, RBMXL1, XPC, ENSG00000278948, TONSL, BMF, HTATIP2, RNU1-1, BCL6, INKA2-AS1, ASF1A, TBC1D20,
RPA2, STAT1, ENSG00000223935, AP006623.1, BTBD7, SLC38A4-AS1, HMGB2, TST, DHX34, CLCN4, NINL, MS4A6A, LINC01353, TSN, HES4, ODAD3, VSIG10L, SNHG8, BST1, LINC00957, COQ7, SAXO5, MYL12A, MXD3, DOCK6,
TRIM38, STT3A-AS1, WDR6, SLC25A33, ENSG00000273571, DUS2, MED28-DT, AC105219.2, RHOBTB3, LINC02709, ENSG00000226024, ENSG00000253669, TMEM246-AS1, AL356414.1, RIOK3, LDHB, IAH1, SLC25A53, NUCKS1, TBKBP1, TOMM5, OTUD1, AC012506.2, TRPC4AP, TLE6,
ENSG00000261471, TSACC, TUBA1C, THAP6, ATP2C2, PPP1R3B, AL138760.1, ABHD5, TXLNGY, RMDN3, AP5Z1, PLD6, TRMT5, CISD3, MAP3K5, DGCR8, AL031008.1, U2SURP, MT-ATP6, PAGE4, AC027801.1, HOXC-AS1, TRGVB, ABCC8, IGLV1-47,
C5orf47, ENSG00000236617, MIR1180, RNU5A-1, MTHFD2, REXO4, ENSG00000227368, FNTA, AC004233.2, PRPF3, PCBP1, ZNF799, HUS1, LINC01260, PDPR, LBH, AC104435.2, LINC00467, IDI2-AS1, SGTA, PDP1, ENSG00000280890, EIF3K, VPS28, ZNF526,
CTSC, ENSG00000272145, OSCP1, ZNF547, TAC1, PFKL, SETD6, AL161785.3, INTS5, ARAP1, CCDC97, TRIM25, ARRB2, LINC01315, DEF8, PLS3-AS1, TOGARAM2, RPL5, ENSG00000260352, SNRPA, NCOA2, FAF1, RBM18, SERF2, TRAJ50,
RAD54L, DLX2, PAK1, CDK5RAP2, FNDC3A, BABAM1, SLC12A5, ENSG00000277583, CLN8-AS1, DROSHA, TNS4, HMOX2, TPR, RPL21P96, TIPIN, LINC01970, KCNAB2, ENSG00000262950, IFITM2, ATXN7L1, ENSG00000205534, ENSG00000227515, LOC105374971, DCK, CSTB,
NDUFA9, SMCR8, EEF2K, DHRS12, TMEM273, PIERCE1, ENSG00000256206, LOC124903956, ENSG00000263293, ZRANB2-DT, MS4A1, ATP6V1E1, ENOPH1, EHD1, IL4I1, TIMELESS, ERN1, MAP1LC3B, SF3A3, GGT6, DHX40, ITGA5, KLHDC10, POC1A, KRTAP12-2,
FOXA1, ENSG00000268510, STARD10, ENSG00000260007, HOXC6, ZNF337-AS1, MTND1P15, NUP188, LRP1B, ENSG00000275515, KLHL12, PUS1, ORC6, PCLAF, FMR1-AS1, MAEL, ENSG00000229927, SH3BP2, TDRD5, ENSG00000254497, AC134349.1, HLA-F-AS1, LINC02040, HBP1, AL139286.2,
NOD2, AHCY, TEC, HPS3, ADAMTS17, STOM, LINC00964, AL008718.2, PPP1R14D, C8G, WBP2NL, MAF, ZNF408, RNU5A-8P, CHRAC1, ECE1, LMNA, CHD8, FAM107B, MGA, ENSG00000273596, H3-3A, ARHGAP30, ZBED6, ISLR2,
ZCWPW1, C3orf70, TRPV3, LIN54, PEX5, ZNF688, CHCT1, PCGF3-AS1, CCZ1B, DSCAML1, CBR1, SYT17, POLE3, UBIAD1, HOXC4, PDE8A, MARF1, TCIRG1, CALHM1, AC011455.1, LINC02733, EN2-DT, ENSG00000268061, ENSG00000249846, RAPGEF1,
LMF1, ACVR2B, RUSC1, CFLAR-AS1, SLC22A23, ICAM2, B3GNT5, IFIH1, ENSG00000261645, PTPDC1, CD72, SRGAP3, TRAPPC2B, AC115618.1, ZDHHC4, MAP4K3, RPL35A, NHLRC3, TCEAL4, ETFA, ENSG00000267059, AC125494.2, ACTN1, LINC02213, PIK3AP1,
RAB13, ADNP2, NXT2, MRPS33, SETD1A, ING3, GPNMB, Metazoa_SRP, FCSK, RNU6-1219P, SLC15A4, COPS5P2, CEBPB-AS1, MED28, SGCA, TMEFF2, RILP, YAF2, TASOR2, HOXA5, MTCO3P12, ZBTB11, MIR4278, RORC, MAP4,
ZBTB2, CARTPT, AC107294.1, CDK1, AC243960.3, DGLUCY, KANSL1-AS1, ENKUR, LINC03014, ANKRD26, CLDN14-AS1, FAM117A, KMT5B, AMMECR1L, DEDD2, PLEKHB2, LCDR, RAB5A, AP3D1, MYO15B, AC002128.1, UCKL1, C10orf53, FAM21EP, LINC00471,
HOGA1, KIAA2013, PAGE5, LOC102724877, RAMAC, AC015912.3, SLC35C1, TCEAL1, PARP16, AC100871.2, MBP, CRCP, ENSG00000268744, TBC1D15, TXNDC12, TMEM17, NUCB1, MT-CO2, TMC8, CDC34, SUGCT, RNF187, AC245140.2, ENSG00000234494, RAB7A,
ATP6V1H, F11-AS1, TSPAN3
